Organism: Mus musculus
Source: Enrichr library MGI Mammalian Phenotype Level 4 2024
Set type: genes associated with a phenotype
Resource: http://www.informatics.jax.org/

Genes (87):
- Afg3l2 (AFG3-like AAA ATPase 2)
- Agrn (agrin)
- Als2 (alsin Rho guanine nucleotide exchange factor)
- Atp2b1 (ATPase, Ca++ transporting, plasma membrane 1)
- Basp1 (brain abundant, membrane attached signal protein 1)
- Borcs5 (BLOC-1 related complex subunit 5)
- Cacna2d2 (calcium channel, voltage-dependent, alpha 2/delta subunit 2)
- Cacnb4 (calcium channel, voltage-dependent, beta 4 subunit)
- Cacng2 (calcium channel, voltage-dependent, gamma subunit 2)
- Chat (choline O-acetyltransferase)
- Chchd10 (coiled-coil-helix-coiled-coil-helix domain containing 10)
- Chrna1 (cholinergic receptor nicotinic alpha 1 subunit)
- Chrnb1 (cholinergic receptor nicotinic beta 1 subunit)
- Chrne (cholinergic receptor, nicotinic, epsilon polypeptide)
- Chrng (cholinergic receptor, nicotinic, gamma polypeptide)
- Clip3 (CAP-GLY domain containing linker protein 3)
- Clp1 (CLP1, cleavage and polyadenylation factor I subunit)
- Col13a1 (collagen, type XIII, alpha 1)
- Colq (collagen like tail subunit of asymmetric acetylcholinesterase)
- Cpeb4 (cytoplasmic polyadenylation element binding protein 4)
- Dag1 (dystroglycan 1)
- Dctn1 (dynactin 1)
- Dmd (dystrophin, muscular dystrophy)
- Dnajc5 (DnaJ heat shock protein family (Hsp40) member C5)
- Dnm2 (dynamin 2)
- Dok7 (docking protein 7)
- Dst (dystonin)
- Dtna (dystrobrevin alpha)
- Dync1h1 (dynein cytoplasmic 1 heavy chain 1)
- Ecel1 (endothelin converting enzyme-like 1)
- Ednrb (endothelin receptor type B)
- Eef1a2 (eukaryotic translation elongation factor 1 alpha 2)
- Egr2 (early growth response 2)
- Fbxo45 (F-box protein 45)
- Fgfbp1 (fibroblast growth factor binding protein 1)
- Fus (fused in sarcoma)
- Gars1 (glycyl-tRNA synthetase 1)
- Gas7 (growth arrest specific 7)
- Gdap1 (ganglioside-induced differentiation-associated-protein 1)
- Gphn (gephyrin)
- Hspg2 (perlecan (heparan sulfate proteoglycan 2))
- Ighmbp2 (immunoglobulin mu DNA binding protein 2)
- Kalrn (kalirin, RhoGEF kinase)
- Lamb2 (laminin, beta 2)
- Lgals1 (lectin, galactose binding, soluble 1)
- Lrp4 (low density lipoprotein receptor-related protein 4)
- Lrsam1 (leucine rich repeat and sterile alpha motif containing 1)
- Madd (MAP-kinase activating death domain)
- Mapt (microtubule-associated protein tau)
- Matr3 (matrin 3)
- Mdga2 (MAM domain containing glycosylphosphatidylinositol anchor 2)
- Mmp3 (matrix metallopeptidase 3)
- Mnx1 (motor neuron and pancreas homeobox 1)
- Musk (muscle, skeletal, receptor tyrosine kinase)
- Mycbp2 (MYC binding protein 2, E3 ubiquitin protein ligase)
- Nemf (nuclear export mediator factor)
- Nes (nestin)
- Nrg1 (neuregulin 1)
- Pex10 (peroxisomal biogenesis factor 10)
- Prkcq (protein kinase C, theta)
- Rab18 (RAB18, member RAS oncogene family)
- Rapsn (receptor-associated protein of the synapse)
- Rer1 (retention in endoplasmic reticulum sorting receptor 1)
- Ret (ret proto-oncogene)
- Rnd3 (Rho family GTPase 3)
- Scn8a (sodium channel, voltage-gated, type VIII, alpha)
- Scyl1 (SCY1-like 1 (S. cerevisiae))
- Setx (senataxin)
- Skor2 (SKI family transcriptional corepressor 2)
- Slc16a3 (solute carrier family 16 (monocarboxylic acid transporters), member 3)
- Slc18a3 (solute carrier family 18 (vesicular monoamine), member 3)
- Slc25a46 (solute carrier family 25, member 46)
- Slc5a7 (solute carrier family 5 (choline transporter), member 7)
- Slc6a5 (solute carrier family 6 (neurotransmitter transporter, glycine), member 5)
- Smn1 (survival motor neuron 1)
- Snta1 (syntrophin, acidic 1)
- Stac3 (SH3 and cysteine rich domain 3)
- Stmn2 (stathmin-like 2)
- Syne1 (spectrin repeat containing, nuclear envelope 1)
- Tardbp (TAR DNA binding protein)
- THUMPD3-AS1
- Tmem106b (transmembrane protein 106B)
- Tmem184b (transmembrane protein 184b)
- Uchl1 (ubiquitin carboxy-terminal hydrolase L1)
- Usp14 (ubiquitin specific peptidase 14)
- Utrn (utrophin)
- Vapb (vesicle-associated membrane protein, associated protein B and C)

Gene set: Abnormal Neuromuscular Synapse Morphology MP:0001053
